Organism: Danio rerio
Source: FishEnrichr library WikiPathways 2018
Set type: genes taking part in a curated pathway

Genes (59):
axin1, axin2, camk2d2, cdc42l, cdc42l2, cited4b, csnk2a1, csnk2a2a, ctbp2a, dact1, dact2, dld, drl, dusp6, dvl3a, eda, en1a, en2a, en2b, eve1, fgf18a, fgf18b, fgf20a, fgf20b, fzd7a,
fzd7b, gata2a, gja1b, id2a, id2b, lef1, lhx1a, met, nkd1, pitx2, pkn3, prkci, ptgs2a, rac1a, rac3a, runx2a, ruvbl1, ruvbl2, spry2, spry4, tcf15, tle3a, tle3b, twist1a, ved,
vegfc, ventx, vox, wif1, wnt10a, wnt10b, wnt4, wnt4b, wnt5b

Set: nlk1
